# olfactory bulb mitral cell layer development

Organism: Canis lupus familiaris
Source: Gene Ontology annotations
Aspect: biological process
Evidence codes: IEA electronic annotation

The progression of the olfactory bulb mitral cell layer over time from its initial formation until its mature state. The mitral cell layer is composed of pyramidal neurons whose cell bodies are located between the granule cell layer and the plexiform layer.

Genes annotated directly (2):
- OGDH (oxoglutarate dehydrogenase): involved in, IEA
- SALL1 (spalt like transcription factor 1): involved in, IEA

Identifier: GO:0061034
Parent terms: is a animal gross anatomical part developmental process; part of olfactory bulb development
